Organism: Canis lupus familiaris
Source: Gene Ontology annotations
Aspect: biological process
Evidence codes: IBA biological aspect of ancestor; IEA electronic annotation

Genes annotated directly (2):
- SLMAP (sarcolemma associated protein): involved in, IBA
- STRIP2 (striatin interacting protein 2): involved in, IBA

Genes annotated directly: involved in, IEA (11):
AJUBA, CIT, DLG5, HSPE1, MARK3, PPP2CA, SHANK2, SIKE1, VCP, WWC1, YAP1

Genes annotated directly: involved in, IBA; IEA (4):
- STRN4 (striatin 4)
- LIMD1 (LIM domain containing 1)
- STRIP1 (striatin interacting protein 1)
- WTIP (WT1 interacting protein)

GO term: negative regulation of hippo signaling
Any process that stops, prevents, or reduces the frequency, rate or extent of hippo signaling.
Identifier: GO:0035331
Synonyms: negative regulation of hippo signaling pathway
Parent terms: is a regulation of hippo signaling; is a negative regulation of intracellular signal transduction
Regulates: negatively regulates hippo signaling
